membrane addition at site of mitotic cytokinesis
Schizosaccharomyces pombe, Gene Ontology annotations

A mitotic cell cycle process involved in the net addition of membrane at the site of cytokinesis; includes vesicle recruitment and fusion, local lipid synthesis and insertion.

Identifier: GO:0061796
Parent terms: is a membrane addition at site of cytokinesis; is a mitotic cytokinetic process
Aspect: biological process
Evidence codes: EXP inferred from experiment

Genes annotated directly (2):
- trs120 (TRAPP complex subunit Trs120): involved in, EXP PMID:27082518
- ypt3 (Rab11 family GTPase Ypt3): involved in, EXP PMID:27082518
